Organism: Sus scrofa
Source: Gene Ontology annotations
Aspect: biological process
Evidence codes: IEA electronic annotation

Genes annotated directly (1):
- CCR2 (C-C motif chemokine receptor 2): involved in, IEA

Further genes annotated to more specific terms (8):
- LOC100737180 (C-X-C motif chemokine 17)
- TAFA4 (TAFA chemokine like family member 4)
- EDN2 (endothelin 2)
- LOC110260995 (C-X-C motif chemokine 17-like)
- EDNRB (endothelin receptor type B)
- CCL2 (chemokine (C-C motif) ligand 2)
- CKLF (chemokine like factor)
- CCL3L1 (chemokine (C-C motif) ligand 3-like 1)

GO term: macrophage migration
The orderly movement of a macrophage from one site to another.
Identifier: GO:1905517
Parent terms: is a mononuclear cell migration; is a myeloid leukocyte migration
Child terms with annotated genes: macrophage chemotaxis (8)
